# EGFR Transactivation by Gastrin

Organism: Homo sapiens
Source: Harmonizome dataset Reactome Pathways 2024
Set type: pathway
Association: protein-pathway associations from curated pathways
Measurement: association by literature curation

Genes (9):
- KRAS (KRas proto-oncogene, GTPase)
- EGFR (epidermal growth factor receptor)
- GRB2 (growth factor receptor bound protein 2)
- PRKCA (protein kinase C alpha)
- HRAS (HRas proto-oncogene, GTPase)
- NRAS (NRAS proto-oncogene, GTPase)
- MMP3 (matrix metallopeptidase 3)
- SOS1 (SOS Ras/Rac guanine nucleotide exchange factor 1)
- HBEGF (heparin binding EGF like growth factor)

Link: https://reactome.org/PathwayBrowser/#/R-HSA-2179392
